Organism: Mus musculus
Source: Alliance of Genome Resources disease annotations
Evidence codes: IEA electronic annotation; TAS traceable author statement

Associated genes (2):
- Kit (Kit proto-oncogene receptor tyrosine kinase): implicated, TAS (Kit<Wps>) PMID:20095975 | implicated via orthology, IEA based on KIT (Hsa)
- Snai2 (snail family zinc finger 2): implicated via orthology, IEA based on SNAI2 (Hsa)

Further genes annotated to more specific terms (5):
- Myo5b (myosin VB)
- Mlph (melanophilin)
- Myo5a (myosin VA)
- Rab27a (RAB27A, member RAS oncogene family)
- Myo5c (myosin VC)

Disease: piebaldism
An integumentary system disease characterized by congenital absence of melanocytes in areas of the skin and hair that has material basis in heterozygous mutation in the KIT gene on chromosome 4q12.
Identifier: DOID:3263
Synonyms: cutaneous albinism; partial albinism; PBT; piebald trait
Parent terms: is a autosomal dominant disease; is a Albinism
Child terms with annotated genes: Griscelli syndrome (5)
